Organism: Mus musculus
Source: Alliance of Genome Resources disease annotations
Evidence codes: IEA electronic annotation

Associated genes (1):
- Raf1 (Raf1 proto-oncogene, serine/threonine kinase): implicated via orthology, IEA based on RAF1 (Hsa)

Disease: dilated cardiomyopathy 1NN
A dilated cardiomyopathy that has material basis in mutation in the RAF1 gene on chromosome 3p25.
Identifier: DOID:0110432
Synonyms: CMD1NN
Parent terms: is a autosomal dominant disease; is a dilated cardiomyopathy
